Organism: Mus musculus
Source: miEAA, GO Annotations indirect mature

microRNAs (102):
mmu-let-7b-5p, mmu-miR-103-3p, mmu-miR-107-3p, mmu-miR-10a-3p, mmu-miR-10a-5p, mmu-miR-10b-5p, mmu-miR-1195, mmu-miR-1199-5p, mmu-miR-124-3p, mmu-miR-125a-5p, mmu-miR-125b-5p, mmu-miR-1264-3p, mmu-miR-129-1-3p, mmu-miR-129-2-3p, mmu-miR-134-5p, mmu-miR-135a-5p, mmu-miR-139-3p, mmu-miR-145b, mmu-miR-146a-5p, mmu-miR-148a-3p, mmu-miR-148b-3p, mmu-miR-149-5p, mmu-miR-152-3p, mmu-miR-155-5p, mmu-miR-181a-5p,
mmu-miR-186-5p, mmu-miR-1906, mmu-miR-1960, mmu-miR-19b-3p, mmu-miR-1a-3p, mmu-miR-1b-5p, mmu-miR-200b-3p, mmu-miR-20a-5p, mmu-miR-210-3p, mmu-miR-222-3p, mmu-miR-223-3p, mmu-miR-23a-3p, mmu-miR-24-3p, mmu-miR-26a-5p, mmu-miR-27a-5p, mmu-miR-291a-3p, mmu-miR-294-5p, mmu-miR-295-5p, mmu-miR-297b-3p, mmu-miR-300-3p, mmu-miR-301b-3p, mmu-miR-3057-3p, mmu-miR-3064-5p, mmu-miR-3071-5p, mmu-miR-3082-3p,
mmu-miR-3085-3p, mmu-miR-3087-3p, mmu-miR-3089-5p, mmu-miR-3093-5p, mmu-miR-30e-5p, mmu-miR-3102-3p, mmu-miR-3110-5p, mmu-miR-326-3p, mmu-miR-329-3p, mmu-miR-335-3p, mmu-miR-340-5p, mmu-miR-342-3p, mmu-miR-344f-5p, mmu-miR-3472, mmu-miR-351-5p, mmu-miR-362-3p, mmu-miR-362-5p, mmu-miR-376a-3p, mmu-miR-377-3p, mmu-miR-380-3p, mmu-miR-3963, mmu-miR-425-5p, mmu-miR-452-3p, mmu-miR-466a-3p, mmu-miR-466b-3p,
mmu-miR-466c-3p, mmu-miR-466d-3p, mmu-miR-466e-3p, mmu-miR-466f-3p, mmu-miR-466i-3p, mmu-miR-466m-3p, mmu-miR-466n-3p, mmu-miR-466o-3p, mmu-miR-466p-3p, mmu-miR-467g, mmu-miR-501-5p, mmu-miR-5101, mmu-miR-5114, mmu-miR-5125, mmu-miR-541-5p, mmu-miR-665-3p, mmu-miR-669f-3p, mmu-miR-669m-3p, mmu-miR-677-5p, mmu-miR-687, mmu-miR-709, mmu-miR-7578, mmu-miR-760-3p, mmu-miR-7a-5p, mmu-miR-7b-5p,
mmu-miR-875-5p, mmu-miR-9-5p

microRNA set: histone acetyltransferase binding (GO:0035035)
